Category: Proteolysis proteasome: ubiquitin
Species: Caenorhabditis elegans
Database: WormCat

Genes (8):
- C46F11.6 (Ubiquitin-like protein)
- ufm-1 (Ubiquitin-fold modifier 1)
- F52C6.4 (Ubiquitin-like domain-containing protein)
- F52C6.2 (Ubiquitin-like domain-containing protein)
- ubq-1 (Ubiquitin-related)
- ubl-5 (Ubiquitin-like protein 5)
- rps-27A (Ubiquitin-like protein 1)
- F52C6.3 (Ubiquitin-like domain-containing protein)
